GO term: response to methionine
Species: Rattus norvegicus
Database: Gene Ontology annotations
Description: Any process that results in a change in state or activity of a cell or an organism (in terms of movement, secretion, enzyme production, gene expression, etc.) as a result of a methionine stimulus.
Identifier: GO:1904640
Parent terms: is a response to amino acid; is a response to nitrogen compound; is a response to oxygen-containing compound
Child terms with annotated genes: cellular response to methionine (7)
Aspect: biological process
Evidence codes: IEP expression pattern; ISO sequence orthology

Genes annotated directly (4):
- Fgf21 (fibroblast growth factor 21): involved in, IEP PMID:23052097
- Pck1 (phosphoenolpyruvate carboxykinase 1): involved in, IEP PMID:23052097
- Ppargc1a (PPARG coactivator 1 alpha): involved in, IEP PMID:17716000
- Slco1b2 (solute carrier organic anion transporter family member 1B2): acts upstream of or within, ISO

Further genes annotated to more specific terms (7):
Mapk1, Mat2a, Mtor, Mtr, Nfe2l2, Prmt1, Samtor
